GO Biological Process Annotations 2023
Organism: Homo sapiens
Source: Harmonizome
curated annotations of genes with biological processes

## regulation of microvillus assembly
A process that modulates the formation of a microvillus. (Gene Ontology, GO_0032534)
Genes: ATP8B1, FSCN1, PLD1, PODXL, RAP1GAP

## positive regulation of glucosylceramide catabolic process
Any process that activates or increases the frequency, rate or extent of glucosylceramide catabolic process. (Gene Ontology, GO_2000753)
Genes: PRKCD

## regulation of urea metabolic process
Any process that modulates the frequency, rate or extent of the chemical reactions and pathways involving urea. (Gene Ontology, GO_0034255)
Genes: NR1H4

## response to amine
Any process that results in a change in state or activity of a cell or an organism (in terms of movement, secretion, enzyme production, gene expression, etc.) as a result of an amine stimulus. An amine is a compound formally derived from ammonia by replacing one, two or three hydrogen atoms by hydrocarbyl groups. (Gene Ontology, GO_0014075)
Genes: DRD2, DRD4, GLDC

## metanephric S-shaped body morphogenesis
The process in which the metanephric S-shaped body is generated and organized. The metanephric S-shaped body is the successor of the metanephric comma-shaped body that contributes to the morphogenesis of a nephron in the metanephros. (Gene Ontology, GO_0072284)
Genes: PAX8, PKD2, WT1

## regulation of matrix metallopeptidase secretion
Genes: CD200, SLC12A2, TLR2, TLR4

## mesodermal-endodermal cell signaling
Any process that mediates the transfer of information from mesodermal cells to endodermal cells. (Gene Ontology, GO_0003131)
Genes: HMGA2

## farnesol metabolic process
The chemical reactions and pathways involving the sesquiterpenoid alcohol farnesol, 3,7,11-trimethyl-2,6,10,dodecatrien-1-ol. (Gene Ontology, GO_0016487)
Genes: AKR1B10, AKR1C3

## insulin catabolic process
The chemical reactions and pathways resulting in the breakdown of insulin. (Gene Ontology, GO_1901143)
Genes: CEACAM1, CELA2A, IDE

## dGMP metabolic process
The chemical reactions and pathways involving dGMP, deoxyguanosine monophosphate (2'-deoxyguanosine 5'-phosphate). (Gene Ontology, GO_0046054)
Genes: NT5C1A, NT5C2

## prepulse inhibition
The process in which a startle magnitude is reduced when the startling stimulus is preceded by a low-intensity prepulse. (Gene Ontology, GO_0060134)
Genes: CTNNA2, DRD1, DRD2, DRD3, GRID2, PTEN

## neural plate anterior/posterior regionalization
The process that regulates the coordinated growth and differentiation that establishes the non-random anterior-posterior spatial arrangement of the neural plate. (Gene Ontology, GO_0021999)
Genes: CELSR2, NOG

## cell-cell signaling involved in metanephros development
Any process that mediates the transfer of information from one cell to another and contributes to the progression of the metanephros over time, from its formation to the mature organ. (Gene Ontology, GO_0072204)
Genes: GATA3

## alpha-beta T cell proliferation
The expansion of an alpha-beta T cell population by cell division. (Gene Ontology, GO_0046633)
Genes: ELF4

## regulation of connective tissue replacement
Genes: ROCK1, ROCK2, RUNX1

## glycine biosynthetic process from serine
The chemical reactions and pathways resulting in the formation of glycine from other compounds, including serine. (Gene Ontology, GO_0019264)
Genes: SHMT1, SHMT2

## positive regulation of bile acid secretion
Genes: ABCB11

## spermine biosynthetic process
The chemical reactions and pathways resulting in the formation of spermine, a polybasic amine found in human sperm, in ribosomes and in some viruses and involved in nucleic acid packaging. (Gene Ontology, GO_0006597)
Genes: AMD1, SMS

## autocrine signaling
Signaling between cells of the same type. The signal produced by the signaling cell binds to a receptor on, and affects a cell of the same type. (Gene Ontology, GO_0035425)
Genes: CX3CL1, CX3CR1, FZD1, HILPDA, S100A9, SERPINB3

## FAD biosynthetic process
The chemical reactions and pathways resulting in the formation of FAD, the oxidized form of flavin-adenine dinucleotide. (Gene Ontology, GO_0006747)
Genes: FLAD1

## regulation of gonadotropin secretion
Any process that modulates the frequency, rate or extent of the regulated release of a gonadotropin. (Gene Ontology, GO_0032276)
Genes: GJA1, INHBA, NPVF

## ceramide translocation
Genes: ABCA2, ABCB1, ABCB4

## chemorepulsion of axon
The process in which a neuron growth cone is directed to a specific target site in response to a repulsive chemical cue. (Gene Ontology, GO_0061643)
Genes: NTN1, RYK, SEMA3B, UNC5C

## ventricular compact myocardium morphogenesis
The process in which the anatomical structures of the compact cardiac ventricle muscle are generated and organized. (Gene Ontology, GO_0003223)
Genes: BMPR1A, DSP, LRP2, NOG, TGFBR1, TGFBR3

## regulation of mesenchymal stem cell proliferation
Any process that modulates the frequency, rate or extent of mesenchymal stem cell proliferation. (Gene Ontology, GO_1902460)
Genes: CCNE1, CITED1, FERMT2, LTBP2

## regulation of 1-phosphatidylinositol-4-phosphate 5-kinase activity
Genes: DGKZ, PIP4K2A, PIP4K2B, PIP4K2C

## mevalonate transport
The directed movement of mevalonate into, out of or within a cell, or between cells, by means of some agent such as a transporter or pore. (Gene Ontology, GO_0015728)
Genes: SLC16A1

## regulation of lactation
Any process that modulates the frequency, rate or extent of lactation. (Gene Ontology, GO_1903487)
Genes: OAS2, PRL, XBP1

## embryonic placenta morphogenesis
The process in which the embryonic placenta is generated and organized. (Gene Ontology, GO_0060669)
Genes: IGF2, WNT7B, ZNF568

## protein import
The targeting and directed movement of proteins into a cell or organelle. Not all import involves an initial targeting event. (Gene Ontology, GO_0017038)
Genes: APOE, CLU, GPIHBP1, LAMP2, PRF1, SNX33

